# MRRF

Organism: Homo sapiens
Source: miEAA, miRTarBase mature

microRNAs (79):
hsa-miR-1228-3p, hsa-miR-1293, hsa-miR-1321, hsa-miR-1324, hsa-miR-16-5p, hsa-miR-1827, hsa-miR-193a-3p, hsa-miR-193b-3p, hsa-miR-2054, hsa-miR-2467-3p, hsa-miR-302b-5p, hsa-miR-302d-5p, hsa-miR-3115, hsa-miR-3122, hsa-miR-3148, hsa-miR-3169, hsa-miR-3173-3p, hsa-miR-3190-5p, hsa-miR-329-3p, hsa-miR-342-3p, hsa-miR-3612, hsa-miR-362-3p, hsa-miR-363-5p, hsa-miR-3646, hsa-miR-377-3p,
hsa-miR-377-5p, hsa-miR-3913-5p, hsa-miR-4257, hsa-miR-4259, hsa-miR-4261, hsa-miR-4270, hsa-miR-4271, hsa-miR-4428, hsa-miR-4433a-3p, hsa-miR-4435, hsa-miR-4441, hsa-miR-4483, hsa-miR-450a-1-3p, hsa-miR-4515, hsa-miR-4524b-3p, hsa-miR-4537, hsa-miR-455-3p, hsa-miR-4700-3p, hsa-miR-4703-3p, hsa-miR-4704-3p, hsa-miR-4715-5p, hsa-miR-4725-3p, hsa-miR-4739, hsa-miR-4755-3p, hsa-miR-4756-5p,
hsa-miR-4768-3p, hsa-miR-4779, hsa-miR-4789-3p, hsa-miR-495-3p, hsa-miR-501-3p, hsa-miR-502-3p, hsa-miR-5186, hsa-miR-548av-3p, hsa-miR-548c-3p, hsa-miR-5587-5p, hsa-miR-5688, hsa-miR-6086, hsa-miR-6499-3p, hsa-miR-650, hsa-miR-6511a-5p, hsa-miR-6516-5p, hsa-miR-6745, hsa-miR-6750-3p, hsa-miR-6753-5p, hsa-miR-6754-5p, hsa-miR-6756-5p, hsa-miR-6766-5p, hsa-miR-6780b-5p, hsa-miR-6783-5p, hsa-miR-6801-5p,
hsa-miR-6888-5p, hsa-miR-6891-5p, hsa-miR-7113-5p, hsa-miR-8485
